GO term: positive regulation of smooth muscle cell migration
Species: Macaca mulatta
Database: Gene Ontology annotations
Description: Any process that activates, maintains or increases the frequency, rate or extent of smooth muscle cell migration.
Identifier: GO:0014911
Parent terms: is a regulation of smooth muscle cell migration; is a positive regulation of cell migration
Regulates: positively regulates smooth muscle cell migration
Child terms with annotated genes: positive regulation of smooth muscle cell chemotaxis (2); positive regulation of vascular associated smooth muscle cell migration (7)
Aspect: biological process
Evidence codes: IBA biological aspect of ancestor; IEA electronic annotation

Genes annotated directly (1):
- PDGFRB (platelet derived growth factor receptor beta): involved in, IBA; IEA

Genes annotated directly: involved in, IEA (4):
PDGFB, IGF1, VTN, CCL5

Further genes annotated to more specific terms (8):
ADAMTS1, AIF1, DOCK4, DOCK5, DOCK7, IGFBP5, MDK, NR4A3
